TRAF6
Homo sapiens, Harmonizome dataset Hub Proteins Protein-Protein Interactions

TNF receptor-associated factor 6, E3 ubiquitin protein ligase. The protein encoded by this gene is a member of the TNF receptor associated factor (TRAF) protein family. TRAF proteins are associated with, and mediate signal transduction from, members of the TNF receptor superfamily. This protein mediates signaling from members of the TNF receptor superfamily as well as the Toll/IL-1 family. Signals from receptors such as CD40, TNFSF11/RANCE and IL-1 have been shown to be mediated by this protein. This protein also interacts with various protein kinases including IRAK1/IRAK, SRC and PKCzeta, which provides a link between distinct signaling pathways. This protein functions as a signal transducer in the NF-kappaB pathway that activates IkappaB kinase (IKK) in response to proinflammatory cytokines. The interaction of this protein with UBE2N/UBC13, and UBE2V1/UEV1A, which are ubiquitin conjugating enzymes catalyzing the formation of polyubiquitin chains, has been found to be required for IKK activation by this protein. This protein also interacts with the transforming growth factor (TGF) beta receptor complex and is required for Smad-independent activation of the JNK and p38 kinases. This protein has an amino terminal RING domain which is followed by four zinc-finger motifs, a central coiled-coil region and a highly conserved carboxyl terminal domain, known as the TRAF-C domain. Two alternatively spliced transcript variants, encoding an identical protein, have been reported. [provided by RefSeq, Feb 2012] (NCBI Entrez Gene Database, 7189)

Link: http://www.ncbi.nlm.nih.gov/gene/7189
Set type: hub protein
Association: protein-hub protein associations from aggregated protein-protein interaction data
Measurement: association by data aggregation

Genes (467):
MYD88, TAGLN2, ARRB1, PARP1, RNF41, TNFRSF17, TBCA, RAB10, TRAF6, PSMC1, RAC1, UBE2N, UBE2E1, CTPS1, PSMD14, MAPK14, TPR, TJP2, BAG2, PPP2CB, RCAN1, HARS1, APEX1, UBE2D2, CALM1,
PSMC5, PSMB3, SET, CDC37, RAB5C, PNPT1, RNF126, DHX9, ZNF274, UBC, ATP5MF, MAPKBP1, IGF2R, FSCN1, CDC42, TALDO1, IER3IP1, FLNB, MAP3K3, PSMD8, TMEM109, ZMYND11, UBE2V1, MAPK8, PSMB5,
PAFAH1B2, S100A11, RPS26, PPP4C, EIF4E, SDCCAG8, HEATR3, HADH, PPID, PNO1, CSDE1, PRPSAP1, PRPF8, VARS1, MAP2K1, REXO2, MT-CO2, VARS2, MAP2K6, EPPK1, NUDT5, TIRAP, PELI3, HNRNPDL, MIA2,
TDP2, FAAP24, USP7, SLC16A1, EIF3F, TRAF3IP2, NUDT21, TRAF2, TRMT112, UEVLD, MCM6, EIF2S3, KCTD12, COPG1, CARHSP1, SAR1A, CNP, PA2G4, PPIB, PELI1, HMGB2, PSMA1, HSPE1, RAB7A, RPL35,
EIF3I, BEX3, HNRNPC, POLR2H, PFAS, NTRK2, PRKCZ, IL17RA, ATP5PB, PABPC1, CYCS, IRF4, RAB11A, TRAF5, SEPTIN9, TNFAIP3, TUBB4A, EIF3J, OTUD7B, TFRC, EDA2R, TARS3, MAT2A, RPL39, BMPR1B,
KPNB1, BRI3BP, TLR3, RSAD2, IL33R, SQSTM1, RPA3, DCXR, CYB5B, PSMA4, DYNC2I2, PSMC4, MTHFD1, HPRT1, PSMA6, RHPN2, TRIM28, IRAK1, PSMD12, NTSR1, IKBKG, TXN, RBBP7, KCNQ1, GSTM3,
OAT, VPS35, OR10J1, MALT1, PSMA3, PSMA2, MRPL13, SRC, RPL18A, TAB3, DYNC1H1, MARCKS, RNF11, AIMP2, MYDGF, EIF1AX, AJUBA, PSMD13, PSMD11, CD44, EIF3M, CBR1, CS, TUBB2B, PHB2,
MYB, IRAK2, STRADB, GLUD1, EEF1D, TARS1, ABL1, RANGAP1, BCL10, PCBP1, EIF4E2, NTRK1, SEC11A, CYLD, AP2A1, ARPC2, UBE2D1, TBK1, EZR, TGFBR2, NHP2, UBE2V2, HSPA8, PTGES3, PIN1,
ST13, LIMD1, IL17RD, CASP8, SNU13, ACTR3, IARS1, ECHS1, CAMLG, TNFRSF11A, AHCY, RPL36, IL1R1, PSMC6, UBB, TRAFD1, STRAP, TSN, MAPRE1, ZRANB1, THRAP3, CUL1, MAVS, TICAM1, ETFA,
RANBP1, RUVBL2, DDB1, MBP, NPM1, HMGB3, ACAT2, TRIM37, RCC2, PREP, UCHL1, PXN, ATIC, GCN1, UBE2D3, RPL21, TAX1BP1, AKR1B1, TRAM1, PGD, HNRNPL, PSMB4, CYB5A, MARS1, TICAM2,
RIDA, IRF8, ZFAND5, NAXE, CBL, LRRC59, PSMD1, HYOU1, CACYBP, HSPA5, MCM7, PSMC3, PDIA4, IRF7, MAP3K11, ELOC, HDAC1, ATP5PO, TGFBR1, DNAJA1, PNP, SLIRP, ACTG1, KHSRP, XIAP,
GXYLT1, PPP2R1A, TRAF3, VDAC1, FHL2, TAB2, WDR5, RPL24, TLR4, MAP3K14, MAP3K5, RPS3A, RPS9, MRTO4, IRF5, ERH, NAA50, EIF2S1, AHCYL2, PSEN2, TNFRSF19, TRIP6, RIPK2, MAP3K7, IPO7,
TAB1, DUSP29, NEDD8, PPM1G, IFT54, SPHK1, TANK, SIGIRR, CD81, PGRMC1, FABP5, PSMD4, PLK2, G3BP1, RHOC, MSR1, SYK, IRAK4, HADHA, HSPA1L, GSPT1, PRMT1, ZNF675, BTF3, BUB3,
GSTO1, PSMB2, RPL38, CCDC59, CRABP2, RPL35A, TBC1D27P, RTN4, TRAF4, BPNT1, TRAIP, SDCBP, RBCK1, TRAF7, PSMD3, PFN2, PSEN1, VTA1, RPS27A, PTPN6, CSF2RB, GMFB, GARS1, EEF1A2, MCM3,
ECSIT, NGFR, SUMO1, UBE2M, CAPZB, TNFRSF13B, NPEPPS, IL17RE, GANAB, IRAK3, FASTKD2, PCMT1, IKBKE, MLEC, IL17RB, RUNX1, EIF4G1, MSN, VCAN, DDX3X, ATP6V1E1, MOB1A, EIF3K, NASP, SOCS3,
RUVBL1, TUBB, PSMD6, TOLLIP, CARD11, RPL23A, MEDAG, HSPA9, DIABLO, ACTR2, PAICS, RUSC1, DDX21, PRKCSH, TUBA3C, MAST2, BIRC3, PDIA6, HSPA4L, TUBA3D, TMED10, TRAF1, PFKP, ESD, HSPB2,
MTPN, SMURF1, MYL12A, RPS11, CALR, TIFA, APRT, SAE1, UBE2D4, PSMD7, ATP2A2, PSMC2, BIRC2, PELI2, FHL1, SSB, ETF1, MAP2K7, CD40, VCP, GNAI3, STIP1, CAV1, RCN2, YARS1,
NAP1L1, TUBB6, AK2, NUDT11, BAG6, PSMB6, RPS10, GNB2, VDAC2, TNFSF11, MIF, HRAS, ITCH, PCNA, BECN1, ANXA2, FANCD2, ERLIN1, TUFM, LRPPRC, UBA2, GDI2, IMPDH2, RCC1, MAP3K8,
ARRB2, PEDS1-UBE2V1, SPOP, NUP155, ASXL2, SEPTIN11, ABCE1, PSMD2, TMBIM6, HSPA4, TMED7, PHPT1, RAP1A, CAPZA1, EIF3E, CCL20, UBE2L3
